polyubiquitin modification-dependent protein binding
Drosophila melanogaster, Gene Ontology annotations

Binding to a protein upon poly-ubiquitination of the target protein.

Identifier: GO:0031593
Parent terms: is a modification-dependent protein binding
Child terms with annotated genes: K48-linked polyubiquitin modification-dependent protein binding (3); K63-linked polyubiquitin modification-dependent protein binding (5); K11-linked polyubiquitin modification-dependent protein binding (1)
Aspect: molecular function
Evidence codes: IBA biological aspect of ancestor; IEA electronic annotation; ISS sequence or structural similarity

Genes annotated directly (5):
- CG10694 (uncharacterized protein): enables, IBA; IEA
- CG7546 (uncharacterized protein): enables, ISS; IBA
- drn (doctor no): enables, ISS
- Rad23 (Rad23): enables, ISS; IBA; IEA
- Rpn10 (Regulatory particle non-ATPase 10): enables, ISS; IBA

Genes annotated directly: enables, IBA (7):
- CG12010 (uncharacterized protein)
- CG31528 (uncharacterized protein)
- CG3223 (uncharacterized protein)
- Npl4 (Nuclear protein localization 4)
- TER94 (Transitional endoplasmic reticulum 94)
- Ubqn (Ubiquilin)
- Ufd1 (Ubiquitin fusion-degradation 1-like)

Further genes annotated to more specific terms (7):
- LUBEL (Linear Ubiquitin E3 ligase)
- morgue (modifier of rpr and grim, ubiquitously expressed)
- trbd (trabid)
- key (kenny)
- Vps13D (Vacuolar protein sorting 13D)
- CG8209 (uncharacterized protein)
- ref(2)P (refractory to sigma P)
